Organism: Xenopus laevis
Source: Alliance of Genome Resources disease annotations
Evidence codes: IEA electronic annotation

Associated genes (2):
- fgf12.S (fibroblast growth factor 12 S homeolog): implicated via orthology, IEA based on FGF12 (Hsa)
- fgf12.L (fibroblast growth factor 12 L homeolog): implicated via orthology, IEA based on FGF12 (Hsa)

Disease: developmental and epileptic encephalopathy 47
A developmental and epileptic encephalopathy characterized by onset in the first days or weeks of life of intractable seizures, developmental regression after seizure onset, intellectual disability, and neurologic impairment that has material basis in heterozygous mutation in the FGF12 gene on chromosome 3q28.
Identifier: DOID:0080425
Synonyms: DEE47; early infantile epileptic encephalopathy 47; EIEE47
Parent terms: is a early infantile epileptic encephalopathy; is a autosomal dominant disease; is a developmental and epileptic encephalopathy
